Relations of Homo sapiens UBQLN3 in curated interaction databases, through Pathway Commons

UBQLN3 interacts with ASPA (IntAct) [PMID 32814053]; ATXN10 (IntAct) [PMID 32814053]; EPS15 (IntAct/BioGRID) [PMID 35044719]; HEXB (IntAct) [PMID 32814053]; KLF11 (IntAct) [PMID 32814053]; NOS3 (IntAct) [PMID 32814053]; NUP58 (IntAct) [PMID 32814053].